GOBP_7_METHYLGUANOSINE_MRNA_CAPPING
Homo sapiens, MSigDB 2026.2.Hs, GO biological process

7-methylguanosine mRNA capping

Exact source: GO:0006370

Members (7):
RAMAC, RNMT, RAMACL, CMTR2, RNGTT, NCBP1, CMTR1
